cysteine dioxygenase activity
Candidozyma auris, Gene Ontology annotations

Catalysis of the reaction: L-cysteine + O2 = 3-sulfino-L-alanine + H+.

Identifier: GO:0017172
Parent terms: is a oxidoreductase activity, acting on single donors with incorporation of molecular oxygen, incorporation of two atoms of oxygen
Aspect: molecular function
Evidence codes: IEA electronic annotation

Genes annotated directly (1):
- CJI97_003777: enables, IEA
